L-ascorbic acid binding
Danio rerio, Gene Ontology annotations

Binding to L-ascorbic acid, (2R)-2-[(1S)-1,2-dihydroxyethyl]-4-hydroxy-5-oxo-2,5-dihydrofuran-3-olate; L-ascorbic acid is vitamin C and has co-factor and anti-oxidant activities in many species.

Identifier: GO:0031418
Synonyms: L-ascorbate binding; vitamin C binding
Parent terms: is a vitamin binding; is a carboxylic acid binding; is a monosaccharide binding; is a heterocyclic compound binding
Aspect: molecular function
Evidence codes: IEA electronic annotation

Genes annotated directly: enables, IEA (17):
- egln1a (egl-9 family hypoxia inducible factor 1a)
- egln1b (egl-9 family hypoxia inducible factor 1b)
- egln2 (egl-9 family hypoxia inducible factor 2)
- egln3 (egl-9 family hypoxia inducible factor 3)
- ogfod1 (2-oxoglutarate and iron-dependent oxygenase domain containing 1)
- ogfod2 (2-oxoglutarate and iron-dependent oxygenase domain containing 2)
- ogfod3 (2-oxoglutarate and iron dependent oxygenase domain containing 3)
- p3h1 (prolyl 3-hydroxylase 1)
- p3h2 (prolyl 3-hydroxylase 2)
- p3h3 (prolyl 3-hydroxylase 3)
- p4ha1a (prolyl 4-hydroxylase, alpha polypeptide I a)
- p4ha1b (prolyl 4-hydroxylase, alpha polypeptide I b)
- p4ha2 (procollagen-proline, 2-oxoglutarate 4-dioxygenase (proline 4-hydroxylase), alpha polypeptide 2)
- p4ha3 (prolyl 4-hydroxylase, alpha polypeptide III)
- p4htmb (prolyl 4-hydroxylase, transmembrane b)
- plod1a (procollagen-lysine, 2-oxoglutarate 5-dioxygenase 1a)
- zgc:152670 (zgc:152670)
